Organism: Homo sapiens
Source: miEAA, NPInter mature

microRNAs (8):
- hsa-miR-218-1-3p
- hsa-miR-28-3p
- hsa-miR-3139
- hsa-miR-378a-5p
- hsa-miR-452-3p
- hsa-miR-581
- hsa-miR-708-3p
- hsa-miR-943

microRNA set: BYSL
